Organism: Bos taurus
Source: Gene Ontology annotations
Aspect: molecular function
Evidence codes: IEA electronic annotation

Genes annotated directly (1):
- ACOT8 (acyl-CoA thioesterase 8): enables, IEA

GO term: acetoacetyl-CoA hydrolase activity
Catalysis of the reaction: acetoacetyl-CoA + H2O = acetoacetate + CoA + H+.
Identifier: GO:0047603
Parent terms: is a acyl-CoA hydrolase activity
